Transcription factor: TMF1 (TATA element modulatory factor 1)
Species: Homo sapiens
Database: ChEA3 tissue library, fibroblast
Content: genes co-expressed with the factor in samples of this tissue

Co-expressed genes (300):
TRIP11, ZZZ3, XRN1, GOLGB1, DTD2, GOLGA4, MBNL1, RHOQP3, ACAP2, NUB1, RP11-715F3.1, ZNF337, BDP1, SEPTIN2P1, RP11-666A8.11, HIPK3, SNRNP48, DST, SECISBP2L, MTND2P8, RP11-702C7.2, ZBED6, AP000769.1, RPL37P4, VCPIP1,
RPL35AP35, RP11-263C16.2, NAPG, LMAN1, SCAF11, HIPK4, MAP3K2, RP13-279N23.2, CDK8, ARHGAP5, TRIM23, MINDY2, EIF2A, TAOK1, ROCK2, ITCH, MTCO1P3, SMC5, RPS26P43, ZNF451, MON2, CFAP97, CTC-498M16.3, ANKRD12, RPL5P11,
EEF1A1P20, ATP11B, BOD1L1, SETX, TATDN1, OSER1, ASH1L, RP11-497K15.1, CPLANE1, MTCYBP16, PIKFYVE, BMPR2, CRYBG3, IBTK, STAM2, GFPT1, GCC2, FAM91A1, DNAJB4, TTC3, ZNF654, RB1CC1, DOCK10, TRPS1, ACBD3,
CAMSAP2, WHAMM, BRAF, H3P36, GOLM2, AC005336.5, FNDC3B, HOOK3, AKAP11, ATP11C, HCFC2, NCOA3, MDM2, ATM, PTMAP1, CEP170, MED13, SLFN12, HIF1A, EEA1, CDC73, RP11-4M23.4, AFF4, VPS13C, TAX1BP1,
DOCK7, UBR3, KIF5B, PCM1, RNF169, HMGB1P41, APPBP2, RP5-1099C19.2, UBR1, PJA2, PPP2R3A, SHOC2, CDC42BPA, AKT3, CEP350, AHR, SEC23A, AKAP9, NRIP1, BCLAF1, RANBP9, ZBTB38, CCDC144BP, SPAG9, GOLGA6L1,
YIPF5, ELK4, DGKH, RP11-490D19.8, LYST, PBRM1, RICTOR, XIAP, MPHOSPH8, RPL5P32, ARFGEF2, EVI5, LNPEP, BLTP3B, RPL23P11, ATRX, ZFYVE16, MTCO1P14, RLIM, PPP1R12A, BNIP3L, DNAJC13, IL6ST, CH17-472G23.4, RASSF8,
DNAJB14, EXOC5, MT1B, BLTP1, KITLG, NF1, TIPARP, OSBPL8, SLFN5, GLS, MIA3, HECTD1, EFR3A, MAML2, KMT2E, MAN1A2, CENPC, SLC38A2, UFL1, ROCK1, RLF, NBEAL1, ERBIN, RPL29P7, DDR2,
CTR9, CREBRF, RPS6KB1, RP11-410L14.1, SEC31A, CLOCK, CHD9, SEL1L, CPEB4, PSMC1P5, SEC24A, STXBP5, ZBTB41, CARF, PHC3, SCYL2, MTCYBP7, WDFY3, MTCO1P18, PRP4K, COPB1, ARL8B, ACOX1, TPR, NFAT5,
PPFIBP1, DENND6A, RP11-563H6.1, SACS, PRKAA1, RP5-1189B24.1, UGGT2, ITPRID2, SMAD5, GOPC, SOD2, LSM6P2, PTMAP2, ELF5, USP34, AP4E1, WASHC4, TTC14, ZHX1, ZNF800, OTUD4P1, IFT54, TMEM263, TRIP12, BIRC6,
GADD45A, UBE3A, SCARB2, CDK6, CCDC186, SOS2, RP11-81B10.2, PNRC1, CUL5, MBD5, ATP2B1, KMT2C, RP11-218F4.2, TMX3, PDE8A, MTCO2P2, RSRC2, SAMD8, CCSER2, ZNF841, BACH1, TREM1, ZC3H11A, GLIS3, RANBP2,
ERCC6L2, ZBTB11, RHOQP2, RALGAPA1, MYCBP2, NAMPT, ELF2, CHD2, YAF2, TWF1, CEP290, CSNK1G3, BYSL, TBC1D23, LPGAT1, ARHGAP12, DDX6, FBXL3, ENTPD7, HMGB1P27, DYNC2H1, BAZ2B, NOTCH2NLA, CALD1, PNPLA8,
RP11-632K20.7, FIZ1, CLIP1, PLEKHA2, RPL5P3, ZSWIM6, SMCHD1, EDEM3, PRKG1, MYO1B, SPRED1, SLK, NSD3, SLMAP, DSEL, SPTY2D1, SLF2, CNOT2, FCHO2, SUGT1, RP11-255B23.1, FER, BIRC2, PPP4R2, NR3C1
